Epidural Abscess
Homo sapiens, Harmonizome dataset DisGeNET Gene-Disease Associations

Epidural abscess is a CNS abscess characterized by a collection of pus (infected material) between the outer covering of the brain and spinal cord and the bones of the skull or spine. The abscess causes swelling in the area. Epidural abscess is a rare disorder caused by infection in the area between the bones of the skull or spine, and the membranes covering the brain and spinal cord (meninges). This infectious disease is called an intracranial epidural abscess if it is inside the skull area, or a spinal epidural abscess if it is found in the spine area. Nine out of 10 cases are located in the spine. (Human Disease Ontology, DOID_11387)

Link: https://www.disgenet.org/browser/0/1/0/C0270629
Set type: disease
Association: gene-disease associations curated from genetic association studies
Measurement: genetic association by data aggregation from genome-wide association and other genetic association studies

Genes (1):
- HCCS (holocytochrome c synthase)
